Organism: Danio rerio
Source: Gene Ontology annotations
Aspect: molecular function
Evidence codes: IEA electronic annotation

Genes annotated directly: enables, IEA (6):
- slc2a5 (solute carrier family 2 member 5)
- slc2a1c (solute carrier family 2 member 1c)
- slc2a3a (solute carrier family 2 member 3a)
- slc2a9l1 (solute carrier family 2 member 9, like 1)
- slc2a3b (solute carrier family 2 member 3b)
- slc2a11a (solute carrier family 2 member 11a)

GO term: fructose transmembrane transporter activity
Enables the transfer of fructose from one side of a membrane to the other. Fructose exists in a open chain form or as a ring compound. D-fructose is the sweetest of the sugars and is found free in a large number of fruits and honey.
Identifier: GO:0005353
Synonyms: fructose permease activity; fructose porter activity
Parent terms: is a hexose transmembrane transporter activity
